Set: BL4774 (MTOR)
Species: Homo sapiens
Database: Harmonizome dataset NURSA Protein Complexes
Set type: protein complex
Association: protein-protein complex associations by identification of protein in complex recovered using IP-MS
Measurement: protein complex by immuno-precipitation followed by mass spectrometry

Genes (84):
- SMN1 (survival of motor neuron 1, telomeric)
- CIT (citron rho-interacting serine/threonine kinase)
- PDCD10 (programmed cell death 10)
- ELOC (elongin C)
- TTN (titin)
- SEC16A (SEC16 homolog A, endoplasmic reticulum export factor)
- ACTG2 (actin gamma 2, smooth muscle)
- NPLOC4 (NPL4 homolog, ubiquitin recognition factor)
- ENOX1 (ecto-NOX disulfide-thiol exchanger 1)
- EIF3H (eukaryotic translation initiation factor 3 subunit H)
- DARS1 (aspartyl-tRNA synthetase 1)
- ARHGEF2 (Rho/Rac guanine nucleotide exchange factor 2)
- ENOX2 (ecto-NOX disulfide-thiol exchanger 2)
- RARS1 (arginyl-tRNA synthetase 1)
- NIPBL (NIPBL cohesin loading factor)
- HSP90AB1 (heat shock protein 90 alpha family class B member 1)
- MLST8 (MTOR associated protein MLST8)
- CCAR2 (cell cycle and apoptosis regulator 2)
- TUBB2A (tubulin beta 2A class IIa)
- BAIAP2L1 (BAR/IMD domain containing adaptor protein 2 like 1)
- TUBB4B (tubulin beta 4B class IVb)
- ACTG1 (actin gamma 1)
- DDB1 (damage specific DNA binding protein 1)
- UFD1 (ubiquitin recognition factor in ER associated degradation 1)
- MTMR14 (myotubularin related protein 14)
- CUL5 (cullin 5)
- TUBA4A (tubulin alpha 4a)
- TRIM21 (tripartite motif containing 21)
- C4B (complement C4B (Chido/Rodgers blood group))
- SQSTM1 (sequestosome 1)
- RICTOR (RPTOR independent companion of MTOR complex 2)
- HRNR (hornerin)
- LMNA (lamin A/C)
- CAPRIN1 (cell cycle associated protein 1)
- TUBB6 (tubulin beta 6 class V)
- HSPB1 (heat shock protein family B (small) member 1)
- AIMP2 (aminoacyl tRNA synthetase complex interacting multifunctional protein 2)
- HSPA8 (heat shock protein family A (Hsp70) member 8)
- SNX29 (sorting nexin 29)
- PRKD3 (protein kinase D3)
- EEA1 (early endosome antigen 1)
- TUBA3E (tubulin alpha 3e)
- HNRNPU (heterogeneous nuclear ribonucleoprotein U)
- MTOR (mechanistic target of rapamycin kinase)
- MARS1 (methionyl-tRNA synthetase 1)
- KIF11 (kinesin family member 11)
- VIM (vimentin)
- MAPKAP1 (MAPK associated protein 1)
- CARD14 (caspase recruitment domain family member 14)
- TUBB7P (tubulin beta 7 pseudogene)
- TUBB (tubulin beta class I)
- PALS2 (protein associated with LIN7 2, MAGUK p55 family member)
- FHL3 (four and a half LIM domains 3)
- TUBA1C (tubulin alpha 1c)
- TUBA1B (tubulin alpha 1b)
- QARS
- EPRS1 (glutamyl-prolyl-tRNA synthetase 1)
- CSTA (cystatin A)
- KARS1 (lysyl-tRNA synthetase 1)
- ZBED3 (zinc finger BED-type containing 3)
- NF1 (neurofibromin 1)
- RPL29 (ribosomal protein L29)
- DCD (dermcidin)
- CDC42BPA (CDC42 binding protein kinase alpha)
- DHX9 (DExH-box helicase 9)
- HSPA2 (heat shock protein family A (Hsp70) member 2)
- HNRNPM (heterogeneous nuclear ribonucleoprotein M)
- IARS1 (isoleucyl-tRNA synthetase 1)
- EEF1A2 (eukaryotic translation elongation factor 1 alpha 2)
- HSPA1L (heat shock protein family A (Hsp70) member 1 like)
- PRR5 (proline rich 5)
- G3BP2 (G3BP stress granule assembly factor 2)
- HSPA6 (heat shock protein family A (Hsp70) member 6)
- LARS1 (leucyl-tRNA synthetase 1)
- EDC4 (enhancer of mRNA decapping 4)
- TRIM8 (tripartite motif containing 8)
- RABGAP1 (RAB GTPase activating protein 1)
- MATR3 (matrin 3)
- HSPA5 (heat shock protein family A (Hsp70) member 5)
- EEF1A1 (eukaryotic translation elongation factor 1 alpha 1)
- TKT (transketolase)
- SYNCRIP (synaptotagmin binding cytoplasmic RNA interacting protein)
- SACK1G (scaffolding CK1 anchoring protein G)
- HSPA1B (heat shock protein family A (Hsp70) member 1B)
